Organism: Candida albicans SC5314
Source: Gene Ontology annotations
Aspect: biological process
Evidence codes: IEA electronic annotation

Genes annotated directly (2):
- SCS7 (fatty acid alpha-hydroxylase): acts upstream of or within, IEA
- SUR2 (sphingosine hydroxylase): acts upstream of or within, IEA

Further genes annotated to more specific terms (1):
- MIT1 (mannosylinositol phosphorylceramide synthase catalytic subunit)

GO term: mannosyl-inositol phosphorylceramide metabolic process
The chemical reactions and pathways involving mannosyl-inositol phosphorylceramide, any lipid with a phosphodiester bridge between an inositol residue and the ceramide group which contains a phosphoryl (-P(O)=) groups and a mannose derivative.
Identifier: GO:0006675
Synonyms: mannose inositol phosphoceramide metabolic process; mannose inositol phosphoceramide metabolism; mannose-inositol-P-ceramide (MIPC) metabolic process; mannose-inositol-P-ceramide (MIPC) metabolism; mannosyl-inositol-phosphorylceramide metabolism; MIPC metabolic process
Parent terms: is a inositol phosphoceramide metabolic process; is a glycosphingolipid metabolic process
Child terms with annotated genes: mannosyl-inositol phosphorylceramide biosynthetic process (1)
